Transcription factor: ZNF337 (zinc finger protein 337)
Species: Homo sapiens
Database: ChEA3 tissue library, cervix
Content: genes co-expressed with the factor in samples of this tissue

Co-expressed genes (300):
RAB40A, NKAPP1, ANKRD20A17P, RP11-495P10.10, BP-2189O9.2, CSNK1G1, FAM231D, KCNJ10, AC009120.3, ENO4, TEX21P, RP11-353N4.5, HEATR4, SEPTIN14P19, AGAP10P, FAM91A3P, RP11-50E11.2, RP11-574K11.31, RPL23AP34, RP11-419C5.2, ZNF705EP, RP11-611O2.3, TUNAR, GNRHR, AGAP5,
RAB28P5, ZNF512, C1QTNF9, EDN3, RP11-23J9.7, STRIP1, RFX4, PDZK1P1, MRPS31P4, RAB6C-AS1, SCAMP1, STAB2, CCL27, WEE2, FAM86HP, SMURF2P1, KLRA1P, CCDC196, OR5BK1P, ENPP7P4, TUBA3D, HCG27, CTC-250P20.2, BLID, KCNIP4,
PFN1P8, BP-2171C21.2, XX-CR54.1, RP11-96C23.11, AC092835.2, RP11-145E5.5, CTD-2104P17.1, MIPEPP3, SUGT1P1, AF011889.5, AC012501.3, RP11-472I20.5, BBOF1, RP11-848P1.9, PFN1P10, MRPL35P3, TBC1D26, ULK4P2, RPSAP41, RP11-1277A3.2, CSNK1A1P1, KIZ, RBBP4P2, PFN1P6, PLGLB2,
RP11-508N22.9, UGT2B7, RP11-119D9.4, FAM86FP, TAS2R12P, LINC03124, RP11-166N6.3, GLUD1P2, SSPOP, RTL1, ADAD2, RP11-848G14.2, CTD-2666L21.1, CTD-2313N18.7, AC010547.9, CTD-2547E10.6, RP11-453E17.3, AC016582.2, HMGN2P35, RP11-15B24.3, RFPL1, RP11-885B4.2, CYP4F25P, RP11-74M13.5, NRXN1,
AKAP17BP, RP11-404P21.9, ENDOU, KIF28P, RP13-726E6.2, RP11-98L12.2, HMGB1P35, AC130709.1, HMGN2P38, RP11-343C2.7, RP11-65B7.2, UBE2Q2P16, SPTLC1P1, RP11-574E24.3, AC093724.2, RP11-84A14.6, RP11-844P9.2, RP11-403I13.9, AC131097.4, AC007875.2, PFN1P4, MTTP, CTB-16J4.1, LCE3D, BMS1P21,
RP11-403P17.5, RP13-33H18.1, GPR79P, REP15, IDSP1, OR5BT1P, RP11-1280N14.3, SAA2-SAA4, TRGV1, MGAM2, SPDYE18, KRTDAP, ZNF705A, RP11-141C7.2, RP11-1223D19.2, AP002884.2, TMC3, AC096579.13, ACR, CADM3, TRGV2, RP11-77K12.5, REG3A, SNX18P26, MUC22,
RP11-206L10.8, OR2A1, RP5-937E21.8, CSPG4P5, PRSS2, CTD-2285G11.1, OR52V1P, RP11-613H2.1, RP11-73B2.6, ADAM20P1, PTP4A1P6, AC023908.1, ADH1C, RSU1P3, TMEM238L, UGT2A3, NUS1P2, ACSM5P1, ACOT6, MRPL42P4, RP11-741G21.1, PNOC, ANTXRLP1, PPP1R2P2, RP11-433C9.3,
PGAM2, FXYD6-FXYD2, SMIM10L2A, LDC1P, RPS3AP34, CEACAM20, IGKJ2, RP11-236F9.2, DEFB109B, ZNF727, DEFB109A, RNF186, PLAC9, TDH, CFAP99, GUCY2C, YWHAEP7, TRBV27, IGKJ1, UBE2Q2P6, PRSS51, PFN1P3, MYCN, FGF14, GCSHP3,
RP11-123K3.4, FAM90A1, SIGLEC6, DLGAP2, RFLNA, HMGN2P15, HCG22, TSSK1B, UBE2Q2P11, CLDN34, RP11-690I21.3, H3P4, CALCB, RP11-369J21.13, ABCB1, RP11-522B15.6, DEFB109D, SHISA6, AC005779.2, RP11-113C12.4, FAM3D, CYP4F24P, RP11-182J1.14, PARP4P3, FAM90A2P,
CCDC179, LINC02572, RP11-481L19.3, AC055876.1, RP11-382B18.5, RP13-210D15.4, RP11-402G3.5, GJA5, KRTAP5-2, MED28P7, SYT14P1, PCBP2P1, FAM238A, CFAP47, PRAC2, PGBD4P3, CRNN, GPAA1P1, RPL23AP51, AC244489.1, ITLN2, SPDYE15, CYP2G1P, ACSM4, MS4A15,
INHCAP, ANKRD62P1, PPP1R2P1, RP11-303G3.6, MUC3A, IGKJ4, AL365273.1, TMEM61, EEF1DP7, MYBPC1, H3-7, RP1-131F15.2, RP11-553K23.2, ANKFN1, PPIEL, GOLGA8M, RP11-403I13.4, RP11-340E6.1, RAB40AL, RP11-119J18.1, PPP1R2B, CA3, ACKR5, FXYD2, GLUD1P6,
RP3-465N24.5, AC144568.4, KRT1, ADH1A, ALX3, FAM187B2P, RP11-231C14.6, ACSM1, CDX1, DSG1, KRT18P60, TMEM191B, SIGLEC17P, THBS4, FAM90A12, MUCL3, XKR7, OR7E101P, RP11-262H14.11, HSFY2, NTF3, RP11-100G15.10, CDRT15, RP11-307N16.6, IFITM4P
